Organism: Homo sapiens
Source: Probes & Drugs

Targets (5):
- HPGD (15-hydroxyprostaglandin dehydrogenase): biochemical pActivity 5.05
- NPC1 (NPC intracellular cholesterol transporter 1): biochemical pActivity 5.5
- SMN1 (survival of motor neuron 1, telomeric): biochemical pActivity 5.0
- RAB9A (RAB9A, member RAS oncogene family): biochemical pActivity 5.45
- ALDH1A1 (aldehyde dehydrogenase 1 family member A1): biochemical pActivity 4.4

Compound: WAY-329515
